# 3-Hydroxyflavone

Organism: Homo sapiens
Source: DSigDB
Evidence: PubChem bioassay activity

Targets (3):
- PTGER2 (prostaglandin E receptor 2)
- NR0B1 (nuclear receptor subfamily 0 group B member 1)
- TDP1 (tyrosyl-DNA phosphodiesterase 1): Potency 9.2 uM
